glucose metabolic process
Nakaseomyces glabratus CBS 138, Gene Ontology annotations

The chemical reactions and pathways involving glucose, the aldohexose gluco-hexose. D-glucose is dextrorotatory and is sometimes known as dextrose; it is an important source of energy for living organisms and is found free as well as combined in homo- and hetero-oligosaccharides and polysaccharides.

Identifier: GO:0006006
Synonyms: cellular glucose metabolic process; glucose metabolism
Parent terms: is a hexose metabolic process
Child terms with annotated genes: glucose catabolic process (2); gluconeogenesis (2)
Aspect: biological process
Evidence codes: IEA electronic annotation

Genes annotated directly (3):
- CAGL0J00451g: acts upstream of or within, IEA
- TDH3 (glyceraldehyde-3-phosphate dehydrogenase (phosphorylating) TDH3): acts upstream of or within, IEA
- ZWF1 (glucose-6-phosphate dehydrogenase): acts upstream of or within, IEA

Further genes annotated to more specific terms (4):
- CAGL0E05610g
- PCK1 (phosphoenolpyruvate carboxykinase PCK1)
- PGI1 (glucose-6-phosphate isomerase)
- TPI1 (triose-phosphate isomerase TPI1)
